# Kcnh2

Organism: Mus musculus
Source: miEAA, miRTarBase mature

microRNAs (2):
mmu-miR-124-3p, mmu-miR-365-3p
